Organism: Saccharomyces cerevisiae S288C
Source: Gene Ontology annotations
Aspect: molecular function
Evidence codes: IDA direct assay

Genes annotated directly (1):
- MGA2 (Mga2p): enables, IDA PMID:27320200

GO term: lipid sensor activity
Binding to and responding, e.g. by conformational change, to changes in the cellular level of a lipid.
Identifier: GO:0106254
Synonyms: lipid sensing activity
Parent terms: is a molecular sensor activity
